Organism: Homo sapiens
Source: ChEA3, GTEx co-expression library
Content: the 300 genes whose expression follows the factor's most closely across GTEx samples

Co-expressed genes (300):
ZNF530, EXOSC2, NOL11, PALB2, KRR1, USP45, ZCCHC4, ZNF45, FAM133B, PAXIP1, DHX33, AIRIM, NOP14, ZNF283, ZNF749, RINT1, WDR89, UTP15, GPHRB, TGS1, ZNF773, GEMIN2, RIOK2, DUSP12, ZNF670-ZNF695,
ZNF155, ZNF324B, ZNF180, BMS1, ZNF383, NUP54, ZNF416, NUFIP1, ZNF134, TRMT61B, NANP, MTBP, ZSCAN21, CDC23, ZNF221, CHAMP1, THUMPD2, PUS7, ZNF225, ZNF17, GLMN, AASDH, TEFM, OBI1, POP1,
SART3, ZNF584, ZNF286B, DSCC1, ZSCAN22, TGFBRAP1, EIF2B1, SIKE1, GPATCH1, PCGF6, DHX29, GTF3C4, RBAK, ANKRD13C, TRIM32, MIX23, DNAJC9, WDR36, POLR1G, LCMT2, METTL2A, NOM1, SAAL1, MCM3AP-AS1, AFG2B,
NFX1, NSUN2, TSEN2, POLR1F, AP4E1, ICE1, ALG11, UQCC4, ZBTB24, RPUSD2, EXO5, ZNF566, MED1, ZNF502, ZNF816, PINX1, ZNF7, ZNF543, ANAPC1, SMN1, FBXO22, ALKBH8, ZNF26, ZNF567, NIFK,
ZBTB6, SNHG21, ARMC8, PAXIP1-AS2, UTP14A, FSAF1, ZNF485, LTV1, ORC5, PRPF4, SETD6, GTPBP10, KTN1-AS1, SNRNP40, MPHOSPH10, ABRAXAS2, ZNF256, ZNF778, DBR1, ZNF805, ZNF304, ZNF84, SEC23IP, ZNF112, TIGD5,
UTP23, TAF2, MAK16, SHQ1, WDR43, LINC00562, KRABD5, GRWD1, ALKBH2, ZNF197, DDX46, PARG, ZNF527, ALKBH3, SRFBP1, ZIK1, MARS2, INO80, MRM2, RSL1D1, WDR3, SPTY2D1, ZNF420, MYNN, NAA15,
RRP15, ZNF16, ZNF224, WDR75, PARS2, SNRPE, ABCB10, PPAN, ZNF845, PDE6C, POLR2B, MBTPS2, RPAP2, WDCP, NGDN, ZNF337, ZBED4, TRIAP1, YARS2, FASTKD2, SKIC3, BRCC3, LINC00630, SPIN3, ZNF623,
ZNF790, ABCE1, POLE3, ZNF550, MED6, ZNF850, DDX55, WDR4, RNASEH1, EIF2A, ZNF28, CCNJ, TRMT6, ZNF619, UBE3C, ZNF549, ZNF699, ALG10B, PSMD5, RBFA, ZNF461, ZNF79, ZNF625, METTL18, HSPA14,
API5, INTS2, TWNK, GPATCH8, TIMM8A, PHF5A, KANSL2, NKAPD1, GPN2, MRPL9, TRAPPC11, TRMT10C, TSR1, FASTKD3, NARS2, RRN3, FERRY3, CCT6A, ZNF343, POMK, TFAP4, RMP64, ZNF669, DCUN1D5, KTI12,
PPAT, TFB2M, SMG1P6, RRP9, METTL15, BYSL, ATF1, ZNF620, ZNF287, AIMP1, RFXAP, ZSCAN20, ZNF32-AS2, NOC3L, POLR3F, NUP37, ZSCAN12, GTF3C3, PRIMPOL, NOP58, RFC4, MTERF1, NOL10, ZCCHC9, IARS1,
ZNF696, COA7, SRP72, ALG10, PYROXD1, BRIX1, DNAJC24, ANAPC10, GTPBP4, MTX3, TCERG1, TSTD2, ZNF526, IER3IP1, CDH15, ZNF480, MTERF3, APEX1, L2HGDH, ZW10, GEMIN5, ZNF284, ZNF468, NVL, RIOK1,
ZNF491, GTF2H3, ZNF614, RPS17, DNAAF2, TIMM23B, SHPRH, URB2, LCORL, SMG1, YME1L1, ZXDA, GLUD1P3, ZFP30, TEX10, ZNF235, GOSR1, KBTBD4, NAA25, ZNF501, HMGXB4, MRPL58, DPH6, POLR3A, EIF2S1

Transcription factor: ZNF77 (zinc finger protein 77)
